# liver (part 1 of 5)

Organism: Sus scrofa
Source: TISSUES (Jensen lab), experiments channel; confidence from 1 to 5
Aspect: BrendaTissueOBO

1: A large very vascular glandular organ of vertebrates that secretes bile and causes important changes in many of the substances contained in the blood (as by converting sugars into glycogen which it stores up until required and by forming urea). 2: Any of various large compound glands associated with the digestive tract of invertebrate animals and probably concerned with the secretion of digestive enzymes.

Genes annotated directly (239):
- TMEM209: confidence 1, Aarhus | confidence 2, Array | confidence 0, FAANG
- EIF1: confidence 2, Aarhus | confidence 1, Array | confidence 3, FAANG
- FRG1: confidence 1, Aarhus | confidence 0, Array | confidence 2, FAANG
- IMP4: confidence 2, Aarhus | confidence 1, Array | confidence 0, FAANG
- ELOB: confidence 3, Aarhus | confidence 1, Array | confidence 2, FAANG
- GLTPD2: confidence 1, Aarhus | confidence 0, Array | confidence 2, FAANG
- LOC100624077: confidence 3, FAANG
- PDK2: confidence 3, Aarhus | confidence 1, Array | confidence 2, FAANG
- CA2: confidence 2, Aarhus | confidence 0, Array | confidence 1, FAANG
- LOC100513863: confidence 1, Aarhus | confidence 0, Array | confidence 2, FAANG
- RPP25L: confidence 2, Aarhus | confidence 0, Array | confidence 1, FAANG
- MVP: confidence 2, Aarhus | confidence 0, Array | confidence 1, FAANG
- LAMP1: confidence 3, Aarhus | confidence 1, Array | confidence 2, FAANG
- OAS1 (2'-5'-oligoadenylate synthetase 1): confidence 2, Aarhus | confidence 0, Array | confidence 1, FAANG
- ATP5F1E (ATP synthase F1 subunit epsilon): confidence 3, Aarhus | confidence 1, Array | confidence 2, FAANG
- CSNK1G2: confidence 1, Aarhus | confidence 0, Array | confidence 2, FAANG
- SLC35A1: confidence 1, Aarhus | confidence 0, Array | confidence 2, FAANG
- ZBTB7B (zinc finger and BTB domain containing 7B): confidence 2, Aarhus | confidence 0, Array | confidence 1, FAANG
- FASN: confidence 3, Aarhus | confidence 0, FAANG
- KLB: confidence 2, Aarhus | confidence 1, Array | confidence 0, FAANG
- BAX: confidence 3, Aarhus | confidence 1, Array | confidence 2, FAANG
- A0A286ZHX0_PIG: confidence 1, Aarhus | confidence 0, Array | confidence 2, FAANG
- RPL14: confidence 2, Aarhus | confidence 1, Array | confidence 3, FAANG
- CES3: confidence 3, Array | confidence 2, FAANG
- SEL1L: confidence 2, Aarhus | confidence 3, Array | confidence 1, FAANG
- UBE3A: confidence 2, Aarhus | confidence 0, Array | confidence 1, FAANG
- COMMD2: confidence 1, Aarhus | confidence 0, Array | confidence 2, FAANG
- RPL23: confidence 3, FAANG
- TBXAS1: confidence 2, Aarhus | confidence 1, Array | confidence 0, FAANG
- NDUFA5: confidence 1, Aarhus | confidence 0, Array | confidence 2, FAANG
- TMEM126B: confidence 1, Aarhus | confidence 0, Array | confidence 2, FAANG
- ABCC1: confidence 2, Aarhus | confidence 0, Array | confidence 1, FAANG
- HNMT: confidence 1, Aarhus | confidence 0, Array | confidence 2, FAANG
- ANG: confidence 3, Array | confidence 2, FAANG
- TNS2: confidence 1, Aarhus | confidence 0, Array | confidence 2, FAANG
- MPG: confidence 2, Aarhus | confidence 0, Array | confidence 1, FAANG
- FDPS: confidence 3, Aarhus | confidence 1, Array | confidence 2, FAANG
- ETFB: confidence 3, Aarhus | confidence 1, Array | confidence 2, FAANG
- ZNF706: confidence 3, Aarhus | confidence 1, Array | confidence 2, FAANG
- LITAF: confidence 1, Aarhus | confidence 0, Array | confidence 2, FAANG
- PHB2: confidence 3, Aarhus | confidence 1, Array | confidence 2, FAANG
- TST: confidence 3, Aarhus | confidence 1, Array | confidence 2, FAANG
- IREB2: confidence 0, Aarhus | confidence 2, Array | confidence 1, FAANG
- PRPSAP2: confidence 2, Aarhus | confidence 0, Array | confidence 1, FAANG
- ALAS1: confidence 3, Aarhus | confidence 1, Array | confidence 2, FAANG
- KPNA1: confidence 2, Aarhus | confidence 0, Array | confidence 1, FAANG
- NNMT: confidence 1, Aarhus; Array | confidence 3, FAANG
- MUC13: confidence 2, Aarhus | confidence 3, Array | confidence 1, FAANG
- TBL1XR1: confidence 1, Aarhus | confidence 2, Array | confidence 0, FAANG
- ATP5MK: confidence 3, Aarhus | confidence 0, Array | confidence 2, FAANG
- NUCB2: confidence 1, Aarhus | confidence 0, Array | confidence 2, FAANG
- CYB5R3: confidence 3, Aarhus | confidence 1, Array | confidence 2, FAANG
- MIOX: confidence 2, Aarhus | confidence 1, Array | confidence 0, FAANG
- A0A287AW63_PIG: confidence 3, Aarhus | confidence 0, Array
- MTFP1: confidence 1, Aarhus | confidence 0, Array | confidence 2, FAANG
- TRAF2: confidence 2, Aarhus | confidence 0, Array | confidence 1, FAANG
- DALRD3: confidence 2, Aarhus | confidence 0, Array | confidence 1, FAANG
- SLC38A2: confidence 0, Aarhus | confidence 2, Array | confidence 1, FAANG
- TTC36: confidence 3, Aarhus | confidence 1, Array | confidence 2, FAANG
- PER1: confidence 2, Aarhus | confidence 0, Array | confidence 1, FAANG
- TTC13: confidence 0, Aarhus | confidence 2, Array | confidence 1, FAANG
- THPO (thrombopoietin): confidence 1, Aarhus | confidence 0, Array | confidence 2, FAANG
- SMARCE1: confidence 1, Aarhus | confidence 0, Array | confidence 2, FAANG
- ARHGDIB: confidence 1, Aarhus | confidence 0, Array | confidence 2, FAANG
- RANBP3: confidence 2, Aarhus | confidence 0, Array | confidence 1, FAANG
- MRPS18B: confidence 1, Aarhus | confidence 0, Array | confidence 2, FAANG
- ZDHHC6: confidence 0, Aarhus | confidence 2, Array | confidence 1, FAANG
- NLN: confidence 0, Aarhus | confidence 2, Array | confidence 1, FAANG
- UBXN8: confidence 1, Aarhus | confidence 0, Array | confidence 2, FAANG
- CELF1: confidence 2, Aarhus | confidence 0, Array | confidence 1, FAANG
- HAGH: confidence 3, Aarhus | confidence 0, Array | confidence 2, FAANG
- MORN2: confidence 1, Aarhus | confidence 0, Array | confidence 2, FAANG
- SMIM19: confidence 1, Aarhus | confidence 0, Array | confidence 2, FAANG
- MOCS2: confidence 1, Aarhus | confidence 0, Array | confidence 2, FAANG
- STARD7: confidence 1, Aarhus | confidence 0, Array | confidence 2, FAANG
- HSF1: confidence 2, Aarhus | confidence 0, Array | confidence 1, FAANG
- GALNT11 (polypeptide N-acetylgalactosaminyltransferase 11): confidence 2, Aarhus | confidence 0, Array | confidence 1, FAANG
- TECPR2: confidence 1, Aarhus; FAANG | confidence 0, FAANG
- CGN: confidence 2, Aarhus | confidence 0, Array | confidence 1, FAANG
- UQCR10: confidence 3, Aarhus | confidence 1, Array | confidence 2, FAANG
- HIPK3: confidence 1, Aarhus | confidence 0, Array | confidence 2, FAANG
- SOS2: confidence 0, Aarhus | confidence 2, Array | confidence 1, FAANG
- CHPF: confidence 2, Aarhus | confidence 0, Array | confidence 1, FAANG
- RPL7: confidence 1, Array | confidence 3, FAANG
- PFKFB3 (6-phosphofructo-2-kinase/fructose-2,6-biphosphatase 3): confidence 1, Aarhus | confidence 2, Array | confidence 0, FAANG
- HECTD2: confidence 0, Aarhus | confidence 2, Array
- RPS2: confidence 1, Array | confidence 3, FAANG
- STRN4: confidence 2, Aarhus | confidence 0, Array | confidence 1, FAANG
- ATP5PO: confidence 2, Aarhus | confidence 1, Array | confidence 3, FAANG
- S100A10: confidence 3, Aarhus | confidence 0, Array | confidence 2, FAANG
- TEAD1: confidence 1, Aarhus | confidence 2, Array | confidence 0, FAANG
- CROT: confidence 3, Aarhus | confidence 1, Array | confidence 2, FAANG
- PRPSAP1 (phosphoribosyl pyrophosphate synthetase associated protein 1): confidence 2, Aarhus | confidence 0, Array | confidence 1, FAANG
- CDC123: confidence 2, Aarhus | confidence 0, Array | confidence 1, FAANG
- EMILIN1: confidence 2, Aarhus | confidence 0, Array | confidence 1, FAANG
- SNX24: confidence 1, Aarhus | confidence 0, Array | confidence 2, FAANG
- WRNIP1: confidence 2, Aarhus | confidence 0, Array | confidence 1, FAANG
- NR0B2 (nuclear receptor subfamily 0 group B member 2): confidence 1, Aarhus | confidence 0, Array | confidence 2, FAANG
- RPL31: confidence 3, Aarhus | confidence 0, FAANG
- ACAD10: confidence 2, Aarhus | confidence 0, Array | confidence 1, FAANG
- GGCT: confidence 2, Aarhus | confidence 0, Array | confidence 1, FAANG
- MAD2L2: confidence 2, Aarhus | confidence 0, Array; FAANG
- HMGCS2: confidence 2, Aarhus | confidence 0, Array | confidence 1, FAANG
- HAT1 (histone acetyltransferase 1): confidence 1, Aarhus | confidence 0, Array | confidence 2, FAANG
- OXNAD1: confidence 1, Aarhus | confidence 0, Array | confidence 2, FAANG
- PPP5C: confidence 1, Aarhus | confidence 0, Array | confidence 2, FAANG
- VMA22: confidence 2, Aarhus | confidence 0, Array | confidence 1, FAANG
- RPL35: confidence 2, Aarhus | confidence 0, Array | confidence 3, FAANG
- LOC100519675: confidence 3, Aarhus | confidence 2, Array | confidence 0, FAANG
- EDEM2: confidence 1, Aarhus | confidence 0, Array | confidence 2, FAANG
- TMUB2: confidence 2, Aarhus | confidence 0, Array | confidence 1, FAANG
- NUDT19: confidence 2, Aarhus | confidence 0, Array; FAANG
- HMGCS1: confidence 3, Aarhus | confidence 2, Array | confidence 1, FAANG
- CUL4B: confidence 2, Aarhus | confidence 0, Array | confidence 1, FAANG
- PRR13: confidence 2, Aarhus | confidence 1, Array | confidence 3, FAANG
- TUT4: confidence 0, Aarhus | confidence 2, Array | confidence 1, FAANG
- TUBGCP2: confidence 2, Aarhus | confidence 0, Array | confidence 1, FAANG
- MED4: confidence 1, Aarhus | confidence 0, Array | confidence 2, FAANG
- FKBP1B: confidence 0, Aarhus | confidence 1, Array | confidence 2, FAANG
- SEM1: confidence 2, Aarhus | confidence 1, Array | confidence 3, FAANG
- PLAAT3: confidence 1, Aarhus | confidence 0, Array | confidence 2, FAANG
- FNDC5: confidence 2, Aarhus | confidence 0, Array | confidence 1, FAANG
- RPL22L1: confidence 0, Aarhus | confidence 2, FAANG
- TMA16: confidence 2, Aarhus | confidence 0, Array | confidence 1, FAANG
- KIF1C: confidence 2, Aarhus | confidence 0, Array | confidence 1, FAANG
- GLI4: confidence 1, Aarhus; FAANG | confidence 0, Array; Aarhus
- BRK1: confidence 3, Aarhus | confidence 1, Array | confidence 2, FAANG
- MIF: confidence 3, Aarhus | confidence 1, Array | confidence 2, FAANG
- MRPS31: confidence 1, Aarhus | confidence 0, Array | confidence 2, FAANG
- LOC100523624: confidence 1, Aarhus | confidence 0, Array | confidence 2, FAANG
- SEC61B: confidence 2, Aarhus | confidence 1, Array | confidence 3, FAANG
- ALG11: confidence 1, Aarhus | confidence 2, Array | confidence 0, FAANG
- MGST3: confidence 3, Aarhus | confidence 1, Array | confidence 2, FAANG
- FKBP7: confidence 1, Aarhus | confidence 0, Array | confidence 2, FAANG
- LOC100623742: confidence 3, Aarhus | confidence 0, FAANG
- GPX4: confidence 3, Aarhus | confidence 1, Array | confidence 2, FAANG
- F1SMQ1_PIG: confidence 3, Aarhus | confidence 1, FAANG
- GMPS: confidence 2, Aarhus | confidence 0, Array | confidence 1, FAANG
- LOC100155572: confidence 3, Aarhus | confidence 1, Array | confidence 0, FAANG
- ZFAND2A: confidence 1, Aarhus | confidence 0, Array | confidence 2, FAANG
- SERTAD2: confidence 1, Aarhus | confidence 2, Array | confidence 0, FAANG
- ZNRF3: confidence 1, Aarhus | confidence 2, Array | confidence 0, FAANG
- FGG: confidence 3, Aarhus; Array
- GOLGA5: confidence 1, Aarhus | confidence 0, Array | confidence 2, FAANG
- MID1: confidence 0, Aarhus | confidence 2, Array
- ITGB5: confidence 2, Aarhus | confidence 0, Array | confidence 1, FAANG
- NOSTRIN: confidence 2, Aarhus | confidence 0, Array | confidence 1, FAANG
- KIAA2013: confidence 2, Aarhus | confidence 0, Array | confidence 1, FAANG
- SCD (stearoyl-CoA desaturase): confidence 3, Aarhus | confidence 2, Array | confidence 1, FAANG
- FOXN3: confidence 1, Aarhus; FAANG | confidence 3, Array
- EIF4G3: confidence 1, Aarhus; FAANG | confidence 3, Array
- FN3K: confidence 2, Aarhus | confidence 0, Array | confidence 1, FAANG
- TRIOBP: confidence 1, Aarhus | confidence 2, Array | confidence 0, FAANG
- APOA4: confidence 1, Aarhus; Array | confidence 3, FAANG
- ICAM3: confidence 2, Aarhus | confidence 0, Array | confidence 1, FAANG
- SARDH: confidence 2, Aarhus | confidence 0, Array | confidence 1, FAANG
- DYRK1A: confidence 1, Aarhus | confidence 2, Array | confidence 0, FAANG
- DDO: confidence 1, Aarhus | confidence 0, Array | confidence 2, FAANG
- ALMS1: confidence 2, Aarhus | confidence 1, Array | confidence 0, FAANG
- SOAT2: confidence 2, Aarhus | confidence 0, Array | confidence 1, FAANG
- FAAH: confidence 2, Aarhus | confidence 0, Array | confidence 1, FAANG
- AGXT: confidence 2, Aarhus | confidence 1, Array | confidence 3, FAANG
- CD44: confidence 2, Aarhus | confidence 0, Array | confidence 1, FAANG
- C14orf119: confidence 2, Aarhus | confidence 0, Array | confidence 1, FAANG
- CLOCK: confidence 1, Aarhus | confidence 2, Array | confidence 0, FAANG
- LOC100153925: confidence 2, Aarhus | confidence 0, Array | confidence 1, FAANG
- RPL27A: confidence 2, Aarhus | confidence 1, Array | confidence 3, FAANG
- RNF121: confidence 1, Aarhus | confidence 0, Array | confidence 2, FAANG
- BOK: confidence 2, Aarhus | confidence 0, Array | confidence 1, FAANG
- NFAT5: confidence 0, Aarhus | confidence 2, Array | confidence 1, FAANG
- CD63: confidence 3, Aarhus | confidence 1, Array | confidence 2, FAANG
- SUGT1: confidence 1, Aarhus | confidence 0, Array | confidence 2, FAANG
- EGFL7: confidence 2, Aarhus | confidence 0, Array | confidence 1, FAANG
- TAF12: confidence 1, Aarhus | confidence 0, Array | confidence 2, FAANG
- ORM1: confidence 3, Array | confidence 0, FAANG
- TAX1BP3: confidence 1, Aarhus | confidence 0, Array | confidence 2, FAANG
- SOD3: confidence 2, Aarhus | confidence 0, Array | confidence 1, FAANG
- MYBBP1A: confidence 2, Aarhus | confidence 0, Array | confidence 1, FAANG
- SLC25A47: confidence 2, Aarhus | confidence 1, Array | confidence 3, FAANG
- ATP6V1F: confidence 1, Aarhus | confidence 0, Array | confidence 2, FAANG
- SMLR1 (small leucine rich protein 1): confidence 3, Aarhus | confidence 1, Array | confidence 2, FAANG
- ATP11B: confidence 1, Aarhus | confidence 2, Array | confidence 0, FAANG
- FADS2 (fatty acid desaturase 2): confidence 2, Aarhus | confidence 0, Array | confidence 1, FAANG
- FBXO31: confidence 2, Aarhus | confidence 0, Array | confidence 1, FAANG
- TINAGL1: confidence 1, Aarhus | confidence 0, Array | confidence 2, FAANG
- LOC100739087 (60S ribosomal protein L14-like): confidence 3, Aarhus | confidence 1, FAANG
- TERF2IP: confidence 2, Aarhus | confidence 0, Array | confidence 1, FAANG
- ANXA1: confidence 1, Aarhus | confidence 0, Array | confidence 2, FAANG
- RPS11: confidence 3, Aarhus | confidence 0, Array | confidence 2, FAANG
- LOC100519177: confidence 2, Aarhus | confidence 0, Array | confidence 1, FAANG
- TLR5: confidence 1, Aarhus | confidence 2, Array | confidence 0, FAANG
- ACAA1: confidence 3, Aarhus | confidence 1, Array | confidence 2, FAANG
- IGF2: confidence 3, Array | confidence 1, FAANG
- GPD1L: confidence 1, Aarhus | confidence 0, Array | confidence 2, FAANG
- RSRC1: confidence 1, Aarhus | confidence 0, Array | confidence 2, FAANG
- NOP10: confidence 2, Aarhus | confidence 1, Array | confidence 3, FAANG
- IDO2: confidence 2, Aarhus | confidence 0, Array | confidence 1, FAANG
- RBPMS: confidence 1, Aarhus | confidence 0, Array | confidence 2, FAANG
- FBXL20: confidence 0, Aarhus | confidence 2, Array | confidence 1, FAANG
- IFI35: confidence 2, Aarhus | confidence 0, Array | confidence 1, FAANG
- SPSB3: confidence 2, Aarhus | confidence 0, Array | confidence 1, FAANG
- DVL1: confidence 2, Aarhus | confidence 0, Array | confidence 1, FAANG
- CCNT2: confidence 1, Aarhus | confidence 2, Array | confidence 0, FAANG
- DNPEP: confidence 2, Aarhus | confidence 0, Array | confidence 1, FAANG
- HGFAC: confidence 3, Aarhus | confidence 1, Array | confidence 2, FAANG
- FRMD1: confidence 2, Aarhus | confidence 0, Array | confidence 1, FAANG
- SCCPDH: confidence 2, Aarhus | confidence 0, Array | confidence 1, FAANG
- COL6A3: confidence 1, Aarhus | confidence 2, Array | confidence 0, FAANG
- TPT1: confidence 3, Aarhus | confidence 0, Array | confidence 2, FAANG
- ACAT1: confidence 3, Aarhus | confidence 1, Array | confidence 2, FAANG
- FRYL: confidence 0, Aarhus | confidence 2, Array | confidence 1, FAANG
- SLC10A1: confidence 3, Aarhus | confidence 2, Array | confidence 1, FAANG
- KLHDC10: confidence 2, Aarhus | confidence 1, Array | confidence 0, FAANG
- LOC100519366: confidence 2, Aarhus | confidence 0, Array; FAANG
- MGP: confidence 2, Aarhus | confidence 1, Array | confidence 3, FAANG
- KALRN: confidence 0, Aarhus | confidence 2, Array | confidence 1, FAANG
- TF: confidence 3, Aarhus | confidence 1, Array | confidence 2, FAANG
- GOLGA2: confidence 2, Aarhus | confidence 0, Array | confidence 1, FAANG
- IRAK3: confidence 1, Aarhus | confidence 2, Array | confidence 0, FAANG
- FGFR3: confidence 2, Aarhus | confidence 0, Array | confidence 1, FAANG
- AGFG2: confidence 2, Aarhus | confidence 0, Array | confidence 1, FAANG
- TSTD1: confidence 2, Aarhus | confidence 0, Array | confidence 1, FAANG
- SMN1: confidence 1, Aarhus | confidence 0, Array | confidence 2, FAANG
- THAP1: confidence 1, Aarhus | confidence 0, Array | confidence 2, FAANG
- FRS2: confidence 1, Aarhus | confidence 2, Array | confidence 0, FAANG
- RPL37: confidence 3, FAANG
- PPM1G: confidence 2, Aarhus | confidence 0, Array | confidence 1, FAANG
- ZNF511: confidence 1, Aarhus | confidence 0, Array | confidence 2, FAANG
- SMPD3: confidence 1, Aarhus | confidence 2, Array | confidence 0, FAANG
- APOH: confidence 2, Aarhus | confidence 3, Array | confidence 1, FAANG
- MRPS6: confidence 2, Aarhus | confidence 0, Array | confidence 1, FAANG
- POLE3: confidence 1, Aarhus | confidence 0, Array | confidence 2, FAANG
- LOC100621389-5: confidence 0, Aarhus | confidence 2, Array | confidence 1, FAANG
- GEMIN2: confidence 2, Aarhus | confidence 0, Array | confidence 1, FAANG
- NEDD8: confidence 3, Aarhus | confidence 0, Array | confidence 2, FAANG
- BHMT: confidence 3, Aarhus | confidence 1, FAANG
- ABCF1: confidence 2, Aarhus | confidence 0, Array | confidence 1, FAANG
- TLR3: confidence 1, Aarhus; FAANG | confidence 3, Array
- COPS8: confidence 2, Aarhus | confidence 0, Array | confidence 1, FAANG

Genes annotated directly: confidence 1, Aarhus; FAANG | confidence 0, Array (916):
A0A5G2QDW9_PIG, A0A5G2RNA6_PIG, AASDHPPT, ABCA3, ABCF2, ABHD11, ABHD14A, ABHD15, ABHD17C, ABITRAM, ABL1, ACBD4, ACOT8, ACSF2, ACTR6, ACVR1C, ACVRL1, ADAM23, ADNP2, ADORA3, ADPRM, ADPRS, ADSS2, AEBP1, AEN,
AGAP1, AGAP3, AGBL5, AGTRAP, AK8, AKAP12, AKIRIN2, AKR1B1, AKT3, ALDH16A1, ALDH1L2, ALG12, ALG14, ALG2, ALKBH8, AMPD3, ANGEL2, ANKRD11, ANKS1A, ANKZF1, ANTKMT, AP1AR, AP5M1, APPL2, APTX,
AQP11, ARHGAP25, ARHGAP45, ARHGEF10L, ARID1B, ARID5A, ARL10, ARSB, ASB4, ASB8, ASNSD1, ASPA, ATF3, ATG12, ATG16L1, ATG2A, ATG4C, ATL3, ATP1B3, ATP6V1D, ATXN2L, ATXN7L3, AVPI1, B3GALT5, B4GALT2,
B4GALT3, B9D2, BACC1, BAG4, BAHD1, BAMBI, BANP, BAP1, BCAR3, BCL7B, BIN3, BLTP2, BMPER, BNIP1, BRMS1L, BST1, BZW2, C12H17orf75, C12orf10, C12orf49, C12orf65, C15orf39, C19orf54, C2CD2L, C2orf49,
C5orf15, C5orf34, C6orf52, CADM4, CAMK1, CAMK2N1, CAMSAP1, CAMTA2, CARD19, CARM1, CBX1, CBX4, CC2D1B, CCAR2, CCDC107, CCDC12, CCDC126, CCDC28A, CCDC51, CCDC59, CCDC61, CCDC80, CCDC9, CCL3L1, CCNJ,
CD200R1, CD22, CDC37L1, CDC40, CDK11, CDK2, CDKAL1, CDKN2AIP, CDKN2C, CDPF1, CENPQ, CEP57, CEP63, CERT1, CFAP20, CFL2, CHCHD4, CHD1, CHMP6, CHRD, CIAPIN1, CLCN1, CLDN10, CLK3, CLN5,
CLN6, CLN8, CMPK2, CMSS1, CNKSR3, CNNM4, CNP, CNTFR, COG2, COP1, CPSF2, CRELD1, CSAD, CSK, CTDP1, CTNNBL1, CUTC, CUX1, CWC22, CXCL9, CXXC1, CYB5D2, CYBC1, DAP3, DAPK1,
DCAF13, DCAKD, DCBLD1, DCPH1, DCTN3, DDX20, DDX24, DDX52, DDX56, DET1, DGUOK, DHX29, DHX30, DHX36, DHX40, DIPK1B, DIS3L2, DMAC2L, DMXL1, DNAJB14, DNAJC14, DNAJC17, DNTTIP1, DOLK, DPF2,
DSE, DTNBP1, DUSP28, DUSP3, DYRK2, DYSF, DZIP1, EARS2, EED, EFNA4, EHD4, EIF2AK1, EIF2B2, EIF2B3, EIF2D, EIF4ENIF1, ELF3, ELMOD3, EMC1, EMC8, EMC9, EMID1, EML3, ENHO, EPHA1,
ERCC4, ESAM, ETV1, ETV3, EVI5L, EXD2, EXOSC2, EZH1, F1SSK4_PIG, FAM117A, FAM149B1, FAM177A1, FAM193A, FASTKD2, FASTKD3, FASTKD4, FBXL6, FBXO48, FDXR, FEM1C, FEN1, FEZ2, FGFR1, FHIP1B, FHIP2B,
FIG4, FKBP14, FLAD1, FN3KRP, FXR2, FXYD5, FYB1, G6PC3, GADD45B, GALNS, GARIN5A, GARNL3, GET1, GFER, GGA2, GGA3, GGPS1, GGT1, GGTA1, GIGYF2, GIMAP6, GIT1, GLE1, GNB1L, GNL1,
GNLY, GNPAT, GNPDA2, GOLT1B, GORAB, GPAT3, GPN1, GPR108, GPR156, GPRC5B, GPSM3, GPT, GPT2, GPX8, GRB10, GSKIP, GSS, GTF2H2C, GTF2H3, GTF3C1, GTF3C6, GYG1, HCK, HCLS1, HCST,
HDAC11, HDGFL3, HECA, HEYL, HID1, HINT3, HK1, HMCES, HMGXB3, HSF2, HTT, I3LFU3_PIG, I3LND9_PIG, ID4, IFRD2, IFT38, IFT54, IFT57, IGSF8, IHH, IKBKB, IL10RA, IL17RC, IL18BP, IL7,
ILKAP, INIP, INTS1, INTS11, INTS13, INTS4, INTS5, INTS7, IRF1, IRF2BP1, ISCA2, ISG20L2, ITGA2B, ITGAL, ITPKC, JADE1, JAG1, JAK2, JMJD6, K7GRN6_PIG, KATNB1, KCNIP3, KCTD10, KCTD12, KCTD9,
KDM8, KIAA0586, KIAA0930, KIAA1217, KIFC3, KLHDC4, KLHL12, KLHL2, KLHL25, KMT2B, KMT2D, KMT5A, KPNA5, KPTN, KYAT1, LAMB2, LARS2, LCMT2, LDLRAD4, LEMD2, LEPROTL1, LGR4, LIMD2, LIN52, LINS1,
LMBR1L, LMNB2, LMTK2, LOC100152206, LOC100152566, LOC100157391, LOC100516084, LOC100523244, LOC100524737, LOC100620532, LOC100739490, LOC110259265, LOC641352, LONRF1, LRRC32, LUC7L, LY9, LYAR, LYSMD4, MAFK, MAGOHB, MAN2C1, MANBA, MAPK4, MARCHF8,
MB21D2, MBD1, MCRS1, MCUB, MDC1, MEAK7, MED10, MED25, MED27, MED7, MESP1, METAP1D, METTL21A, METTL22, METTL5, METTL9, MFN2, MGME1, MIB2, MIER1, MIGA2, MINDY3, MKRN1, MKRN2, MLST8,
MMACHC, MNDA, MOB4, MOCS3, MON1B, MPHOSPH8, MPI, MPZL2, MRM3, MRS2, MRTFA, MSL1, MSR1, MTAP, MTERF2, MTFMT, MTOR, MYCT1, MYLIP, MYLK, MYO5B, MYO6, NACC1, NADSYN1, NAGLU,
NAGPA, NARS2, NBAS, NCF4, NDUFAF2, NDUFAF7, NEK1, NELFA, NELFB, NELL2, NFATC2IP, NFKBIE, NFRKB, NGDN, NIP7, NIPAL3, NKIRAS1, NKIRAS2, NMRAL1, NOB1, NOC4L, NOCT, NOL10, NOL8, NOLC1,
NOP2, NOP9, NOS1AP, NPRL3, NRXN1, NSD1, NSRP1, NSUN3, NT5C, NTHL1, NUB1, NUBP2, NUBPL, NUDT17, NUDT6, NUP107, NUP188, NUP35, NUP62, OGN, ORAI1, OSGEP, OSGEPL1, OSGIN2, OTUD6B,
PACS1, PACSIN2, PAK1IP1, PANX2, PARS2, PARVG, PATZ1, PBX3, PCDH1, PCED1A, PCGF6, PCIF1, PDCD7, PDE12, PDGFRL, PEAR1, PEX2, PGAP6, PGM3, PGP, PHF1, PHF14, PHKB, PHKG2, PHLDA2,
PIAS3, PIAS4, PICK1, PIGF, PIGH, PIGL, PIGQ, PIGX, PIK3IP1, PIK3R4, PILRA, PLA2G6, PLAC9, PLCD1, PLCG1, PLEK, PLEKHG3, PLEKHM2, PLPP6, PMM1, PMS1, PNKP, PNO1, PNPT1, POFUT1,
POFUT2, POGLUT3, POLD1, POLG, POLR1A, POLR1B, POLR1E, POLR3B, POLR3E, POLR3GL, POP4, POU6F2, PPFIBP2, PPIL1, PPL, PPME1, PPP1R21, PPP1R8, PPP2R3A, PPP2R5B, PPP2R5D, PPP6R2, PPRC1, PREPL, PRIM1,
PRKAB1, PRKRA, PROCR, PRPF3, PRR5, PRRC2B, PRSS23, PSIP1, PTCD2, PTCD3, PTH1R, PTPRJ, PTRH1, PUS7, PWWP3A, QPCT, R3HCC1L, RAB35, RAB3IP, RAB4B, RABGGTA, RABL6, RAC2, RAD17, RAD51B,
RAMAC, RAMP1, RANGRF, RAP1GDS1, RAPGEF5, RARA, RARS1, RASA3, RASL11B, RASSF1, RASSF5, RBFA, RBFOX2, RBM12B, RBM15B, RBM19, RCBTB2, RCC1L, RCCD1, RCHY1, RDH14, RELL1, RETREG1, REV1, RFC4,
RFFL, RFX5, RGS2, RHBDD3, RHBDF1, RIC3, RIMS2, RINT1, RIPK1, RIT1, RITA1, RLF, RMDN3, RMND1, RNASEH1, RNF123, RNF135, RNF138, RNF141, RNF40, RNF6, RNF7, ROGDI, RPA1, RPRD1A,
RPS27L, RPS6KA1, RPS6KA2, RPTOR, RPUSD1, RPUSD3, RRP9, RTCA, RTN4IP1, RUFY3, RUSC1, RUSC2, RUVBL2, RWDD3, RXYLT1, SAA2, SAE1, SART3, SAV1, SBF1, SCAF1, SCAMP5, SCARA5, SCN1B, SCNM1,
SCYL3, SDAD1, SELENON, SENP2, SESN2, SETD1B, SFSWAP, SH2B1, SH3BP5, SH3BP5L, SHARPIN, SIK1, SIRT4, SIRT5, SKAP2, SKIC3, SKIL, SLA2, SLC1A5, SLC20A2, SLC25A33, SLC25A34, SLC35D2, SLC35F6, SLC38A10,
SLC45A4, SLC49A3, SLC4A1AP, SLC52A2, SLC68A1, SLC75A1, SLPI, SLU7, SMAD6, SMAD7, SMARCA4, SMARCD2, SMG5, SMIM8, SMPD2, SMUG1, SMYD5, SNRNP35, SNRNP48, SNRPA1, SNTA1, SNUPN, SNX10, SNX11, SOCS6,
SORBS3, SPATA13, SPG21, SPINT2, SPON1, SPOUT1, SPP1, SPRY2, SRPK2, ST6GALNAC4, ST6GALNAC6, STARD3, STK10, STRIP1, STX12, STX4, STXBP6, SUGP2, SYMPK, SYNRG, SYT2, TAB1, TACO1, TAF11, TAF13,
TAF1A, TAF1B, TAF8, TAMM41, TANGO2, TARBP2, TBC1D1, TBC1D12, TBC1D14, TBC1D22A, TBC1D8, TBCCD1, TBCE, TCAIM, TCERG1, TCF21, TEFM, TELO2, TERF1, TESK2, TEX2, TFPT, TGFB1, THAP3, THAP4,
THAP7, THBD, THG1L, THOC6, THTPA, THUMPD2, THYN1, TIMM22, TIMM29, TIRAP, TLE2, TLK2, TMEM102, TMEM106A, TMEM109, TMEM129, TMEM160, TMEM165, TMEM170B, TMEM204, TMEM220, TMEM242, TMEM42, TMEM51, TMTC4,
TNPO2, TNRC18, TOP3B, TOPORS, TOR2A, TP53, TP53BP2, TP53I13, TPST2, TRAFD1, TRAPPC11, TRAPPC12, TRAPPC13, TRAPPC14, TRIM21, TRIM65, TRIM68, TRIO, TRMO, TRMT10C, TRNAU1AP, TRNT1, TSC2, TSTD2, TSTD3,
TTC4, TTF1, TTI2, TUBGCP3, TXNRD3, TYW1, U2AF1L4, UACA, UBE2G2, UBE2O, UBN1, UBTD1, UCK1, UCP2, UIMC1, ULK2, UNC13B, UNC45A, USB1, USP21, USP36, USP47, USP5, USP6NL, UTP18,
UTP20, UTP3, UTP6, VARS2, VAV2, VAV3, VCF1, VGLL4, VIPAS39, VMO1, VPS11, VPS16, VPS18, VPS52, VRK2, WASHC1, WDR24, WDR3, WDR4, WDR46, WDR91, WIPI1, WRAP53, WWC2, XKR9,
XPA, XPO4, XRCC1, XRCC6, ZBTB1, ZBTB18, ZBTB35, ZBTB48, ZC3H4, ZC3HC1, ZDHHC7, ZEB1, ZER1, ZFP1, ZFTRAF1, ZFYVE27, ZMAT5, ZMIZ1, ZNF143, ZNF174, ZNF239, ZNF276, ZNF335, ZNF385A, ZNF385B,
ZNF395, ZNF622, ZNF629, ZNF655, ZNF7, ZNF740, ZNF76, ZNF777, ZNF787, ZNF789, ZNF830, ZNF839, ZNG1, ZNHIT6, ZSWIM8, ZW10

Genes annotated directly: confidence 2, Aarhus; Array | confidence 1, FAANG (76):
ABHD2 ACACA ACP2 ACSS2 ACSS3 ADRA1A AREL1 ARNT ATP6V1A AUTS2 BHLHE40 CALM1 CDIPT CLINT1 CMPK1 CYP2U1 CYP4A24 CYP4V2 DDX17 EIF4EBP2 EPRS1 EXOC2 FETUB FMO5 FOXK2
FOXO3 GLDC HSD3B1 IGF1 IPO5 ISG12(A) ITM2C LARP1 LARP4 MAPRE2 MICU2 MLXIPL NFE2L1 NFS1 NID1 NRAS OAS2 PDE8A PICALM PLTP PPARA PPM1A PPP1R3C PPT2 PROX1
PTDSS1 PTEN RABEP1 RIOK3 RNF4 SEC61A1 SF3A1 SLC16A6 SLC39A8 SLC3A2 SLC44A1 SLC7A2 SLCO1A2 SMARCA2 SPARC STIM1 TFRC TM6SF1 TSN TWSG1 TXNDC15 VNN3 WWP1 ZHX1 ZNF664
ZNRF2

Genes annotated directly: confidence 1, Aarhus; FAANG (816):
A0A287BAP6_PIG A0A480K168_PIG A0A5G2QKY7_PIG ABCB4 ABHD17B ABLIM3 ABTB2 ACAP2 ACYP1 ADAM17 ADCK2 ADGRE1 ADGRV1 AGGF1 AGRN AIP AKAP8 AKAP8L AKIP1 ALG1 ALG9 ALKBH7 AMBRA1 AMMECR1L ANKHD1
ANKRA2 ANKRD54 ANXA13 AOC2 AP3D1 APBA3 APBB1IP APBB3 APC ARAP1 ARAP3 ARB2A ARHGAP10 ARHGEF18 ARL6IP4 ARMC6 ARMC8 ARSK ARV1 ASRGL1 ATAD3A ATF1 ATP13A1 ATP2B2 ATP6AP1L
ATXN10 AXIN1 B3GALT4 B4GALT7 BAD BCAM BCKDHA BCL3 BDH1 BMAL1 BORCS6 BRD8 BRMS1 BRWD1 BTBD10 C11orf68 C13H3orf52 C15orf40 C16orf87 C19orf25 C19orf53 C1D C21orf91 C2H11orf24 C2H11orf98
C4H8orf33 C4H8orf76 C5AR1 C5orf22 C6H1orf174 C6H1orf50 C6orf136 C9orf40 CAMLG CAMSAP3 CAPG CAPN1 CARS1 CBLL1 CC2D1A CCDC62 CCDC85B CCL2 CCNYL1 CCZ1 CD40 CDADC1 CDC42EP1 CDCA4 CDK5
CEBPZOS CENPS CEP120 CEP19 CEP44 CEP83 CEPT1 CETN3 CFAP298 CFAP36 CFAP410 CHCHD1 CHD3 CHERP CHFR CHRAC1 CIAO3 CIBAR1 CIMIP4 CIPC CKAP4 CKAP5 CKS2 CLK4 CLP1
CMTM7 CNN2 COG3 COIL COL4A1 COL4A2 COLGALT1 COMMD10 COX16 COX6A2 CPQ CPSF7 CRY2 CRYM CS CSNK1G3 CTCF CTR9 CTSW CWC27 CXCL14 CYB561A3 CYB561D2 CYP4F8 CYREN
DAPK2 DAXX DCAF15 DCAF4 DCBLD2 DCP2 DDX27 DDX39A DDX46 DDX49 DEDD2 DENND3 DEPTOR DERA DHPS DHX34 DHX38 DHX8 DMAC1 DNAAF10 DNAAF2 DNAJC24 DNASE2 DNMT1 DOHH
DOT1L DRAM1 DTD2 DTX2 DUS4L DUSP14 DUSP23 DVL2 DVL3 ECM2 EDEM1 EFCAB11 EHD2 EID1 EIPR1 ELAC2 ELK3 ELK4 ELMO3 ELOC ELP6 ENDOG ENO3 ENPP6 EPCAM
EPS15L1 ERAP1 ERAP2 ERBB2 ERF ETV2 EXOSC5 EXT2 F2R F3 FAAP100 FABP5 FADD FAF2 FAIM FAM131C FAM133B FAM13B FAM151B FAM167B FAM174A FAM193B FAM219B FAM222B FAM234A
FAM91A1 FAN1 FARSA FASTK FASTKD1 FASTKD5 FBRS FBXL12 FBXL17 FBXO10 FBXO38 FERMT3 FGD2 FIBP FKBP9 FLT4 FMO4 FNBP4 FNIP1 FOSL2 FOXK1 FOXP1 FPGT FRA10AC1 FRMD8
FTSJ3 FZR1 G3BP2 GABARAPL1 GALC GAS2L1 GASK1B GATAD2A GATB GCDH GCHFR GDE1 GEMIN6 GINS4 GIPC1 GKAP1 GNA11 GNPDA1 GPALPP1 GPATCH3 GPN3 GPR137 GRAP GRB7 GRK2
GRPEL2 GRWD1 GSDMB GTF2H1 GTPBP8 H2AX HARS1 HARS2 HAUS1 HAUS2 HAUS8 HDAC10 HDAC3 HDDC2 HDGFL2 HDHD5 HEATR6 HERC3 HERPUD2 HES1 HEXB HIC1 HIPK2 HMGB2 HOMER1
HOMEZ HOOK2 HPCA HPS4 HPS5-2 HSPBP1 HTD2 HYAL2 IBA57 ICAM1 IDNK IFFO1 IFI44L IFT25 IFT27 IL16 IL1RAP IL27RA INO80B INO80C INSR INTS10 IPO4 IRF5 IRF7
ITGAE IZUMO4 JAK3 JAML JMJD4 K7GMK8_PIG KANSL1L KAT5 KBTBD2 KBTBD4 KCNE1 KCNE3 KCNK5 KDM3B KGD4 KHDRBS1 KLC1 KLC4 KLRK1 LARGE1 LARS1 LAT2 LENG1 LENG9 LGALS3
LIG1 LMCD1 LMNB1 LMO2 LOC100156657 LOC100514009 LOC100519098 LOC100526209 LOC100620992 LOC100621494 LOC100626988 LOC100627222 LOC100737764 LOC100738822 LOC102162880 LOC110259374 LONP1 LPCAT4 LPO LRRC14 LRRC42 LSM5 LTO1 LY96 LYPLAL1
LYRM1 LYRM7 LYSET LYSMD2 LYSMD3 LYZ LZTS3 MAD1L1 MAGEF1 MAML1 MAP2K7 MAPK9 MAPRE3 MARCHF2 MARK2 MARS1 MAST3 MCAM MCOLN1 MDK MDP1 MED11 MED16 MED18 MED19
MED21 MED30 MED31 MEF2C MEN1 METRNL METTL13 METTL14 METTL18 METTL23 METTL8 MEX3D MFSD12 MIB1 MIDN MIPEP MISP3 MITD1 MKS1 MLH3 MLLT1 MMRN2 MOB3A MORC1 MPHOSPH10
MPND MRI1 MRPL32 MRPL36 MRPL44 MSANTD4 MTG1 MTRF1 MTRF1L MXRA8 MYL11 MYO1C MYO9B MYZAP NAA20 NAA40 NAB1 NAF1 NARF NAT10 NAT9 NAV2 NCAPH2 NCF2 NDUFAF4
NDUFAF5 NDUFC2 NEIL2 NF2 NFATC3 NLE1 NLRX1 NMI NOC2L NOL9 NOP14 NOS3 NOSIP NPM3 NRG4 NSUN5 NT5C3A NTMT1 NUDCD2 NUDT12 NUDT16L1 NUDT18 NUDT22 NUMB NUP43
NVL OAZ2 OCLN OLFML1 OSBPL5 OSBPL8 OTUD7B P2RX4 PAAF1 PALLD PALM PAMR1 PARD3 PARP9 PATL1 PCDH12 PCNX3 PDGFRB PDHX PDLIM2 PDLIM3 PELP1 PER2 PEX11G PEX7
PFDN4 PGGT1B PHACTR4 PHAX PHLDB3 PI4K2B PIK3CA PIK3R2 PIM3 PITPNM1 PKDCC PKN1 PLCB3 PLCL2 PLEKHJ1 PLEKHO2 PNN PNPLA6 POGLUT2 POLD2 POLK POLR1C POLR2D POLR2K POLR3H
POMGNT1 POP5 PPAN PPCDC PPFIA1 PPIP5K2 PPM1D PPOX PPP1R13B PPP1R18 PPP1R26 PPP1R9B PPP2R5E PPP4R1 PRKCD PRKCZ PRKRIP1 PRMT3 PROSER2 PRPF18 PRR14 PRRC1 PRRG4 PSMD5 PSMG2

Identifier: BTO:0000759
Parent terms: is a digestive gland; is a viscus
